Organism: Mus musculus
Source: miEAA, miRTarBase mature

microRNAs (2):
- mmu-miR-1903
- mmu-miR-3473c

microRNA set: Serpinb1c
